# GOBP_RESPONSE_TO_ISOQUINOLINE_ALKALOID

Organism: Homo sapiens
Source: MSigDB 2026.2.Hs, GO biological process

response to isoquinoline alkaloid

Members (14):
ADCY8, ADRA2A, CARTPT, CREB1, DRD2, DRD3, FOSB, GRIA1, GRM5, OPRM1, PNOC, PPP1R9B, PRKCG, SLC1A1

Exact source: GO:0014072
